Organism: Mus musculus
Source: miEAA, miRPathDB GO Cellular component mature

microRNAs (4):
- mmu-miR-1932
- mmu-miR-206-3p
- mmu-miR-222-3p
- mmu-miR-450a-5p

microRNA set: spindle pole
